HPO Gene-Disease Associations
Organism: Homo sapiens
Source: Harmonizome
Phenotype-causing gene mutations of human phenotypes from disease knowledgebases

SH3TC2 (abnormal pupillary light reflex; An abnormality of the reflex that controls the diameter of the pupil, in response to the intensity of light that falls on the retina of the eye. (Human Phenotype Ontology, HP_0007695))
SLC2A1 (paroxysmal involuntary eye movements; Sudden-onset episode of abnormal, involuntary eye movements. (Human Phenotype Ontology, HP_0007704))
ESCO2, NSDHL (upper limb phocomelia; Missing or malformed long bones of the upper limbs with the distal parts (the hands) connected to the variably shortened or even absent upper extremity, leading to a flipper-like appearance, as opposed to other forms of limb malformations were either the whole limb is missing (such as amelia), or the distal part of a limb is absent (peromelia). (Human Phenotype Ontology, HP_0009813))
CREBBP, PNPLA6, RNF216, VPS13B (chorioretinal dystrophy)
IL31RA (cutaneous amyloidosis; The presence of amyloid deposition in the superficial dermis. (Human Phenotype Ontology, HP_0012309))
ANOS1, AR, TP63 (sparse pubic hair; Reduced number or density of pubic hair. (Human Phenotype Ontology, HP_0002225))
CDKL5, MECP2, MPZ, PMP22, SLC12A6, UBE3A (limb tremor)
F13B (abnormal umbilical stump bleeding; Abnormal bleeding of the umbilical stump following separation of the cord at approximately 7-10 days after birth. (Human Phenotype Ontology, HP_0011884))
SOST (sclerotic scapulae; Increased density of the bony tissue of the scapula. (Human Phenotype Ontology, HP_0001474))
MTMR2 (irregular myelin loops)
CHD7, CLDN19, NMNAT1, SEMA3E (macular coloboma; A congenital defect of the macula distinct from coloboma associated with optic fissure closure defects. (Human Phenotype Ontology, HP_0001116))
TRPV4 (nonprogressive muscular atrophy; Muscular atrophy that does not display a progression in severity with time. (Human Phenotype Ontology, HP_0008964))
RPS19 (bifid thoracic vertebrae)
AGPAT2, BSCL2 (nearly complete absence of metabolically active adipose tissue (subcutaneous, intraabdominal, intrathoracic))
ITGA6, ITGB4, LAMA3, LAMB3, LAMC2 (junctional split; The formation of bullae (blisters) with cleavage in the lamina lucida layer of the skin. (Human Phenotype Ontology, HP_0003341))
ANO6, F10, GGCX, VKORC1 (reduced factor x activity)
CD96, FIG4, NFIX, ORC1, ORC6, SOX9 (abnormal sternal ossification; Any anomaly in the formation of the bony substance of the sternum. (Human Phenotype Ontology, HP_0011863))
KDM5C, PNPLA6 (progressive spastic paraplegia)
GDF3, PAX6, SHH (irido-fundal coloboma; The presence of a coloboma of iris, choroid and retina. (Human Phenotype Ontology, HP_0007748))
KIF1B, LMNA, MFN2, RAB7A (peripheral axonal atrophy; Atrophic changes of axons of the peripheral nervous system. (Human Phenotype Ontology, HP_0003384))
DKC1, EFNB1 (split nail; A nail plate that has a longitudinal separation and the two sections of the nail share the same lateral radius of curvature. (Human Phenotype Ontology, HP_0001809))
F8, LMAN1, MCFD2, VWF (reduced factor viii activity)
SLC6A8 (underfolded helix; Underdevelopment of the helix that either affects the entire helix, or is localized. (Human Phenotype Ontology, HP_0008577))
GNS, HGSNAT, HYAL1, IDS, NAGLU, SGSH (heparan sulfate excretion in urine; An increased concentration of heparan sulfates in the urine. (Human Phenotype Ontology, HP_0002159))
ADAMTSL4, FBN1, FGF3 (lens coloboma; A sectoral indentation of the crystalline lens, usually due to zonular weakness or absence. (Human Phenotype Ontology, HP_0100719))
ESCO2 (enlarged labia minora; Increase in size of the folds of skin between the outer labia. (Human Phenotype Ontology, HP_0008683))
ERBB2, MLH1, MSH2, MSH6, PMS2 (glioblastoma)
DHCR24, EBP, PIEZO2 (bilateral talipes equinovarus; Bilateral clubfoot deformity (see HP:0001762). (Human Phenotype Ontology, HP_0001776))
PLCG2 (ulcerative colitis; A colitis that is predominantly confined to the mucosa located_in colon and includes characteristic ulcers, or open sores. (Human Disease Ontology, DOID_8577))
ACVRL1, ENG (gastrointestinal arteriovenous malformation)
